Organism: Arabidopsis thaliana
Source: Gene Ontology annotations
Aspect: biological process
Evidence codes: IEA electronic annotation; IGI genetic interaction; IMP mutant phenotype

Genes annotated directly (20):
- ARAC5 (RAC-like GTP binding protein 5): involved in, IMP PMID:30770391
- AT2G18840 (Integral membrane Yip1 family protein): involved in, IMP PMID:30770391
- AT3G02242 (root meristem growth factor-like protein): involved in, IMP PMID:23370719
- AT4G17810 (C2H2 and C2HC zinc fingers superfamily protein): acts upstream of or within, IMP PMID:31732703
- AT4G30260 (Integral membrane Yip1 family protein): involved in, IMP PMID:30770391
- BST1 (DNAse I-like superfamily protein): involved in, IMP PMID:16367956
- D6PK (D6 protein kinase): acts upstream of or within, IMP PMID:27251533
- DL1 (dynamin-like protein): acts upstream of or within, IMP PMID:27251533
- DL3 (dynamin-like 3): acts upstream of or within, IMP PMID:27251533
- PID (Protein kinase superfamily protein): acts upstream of or within, IMP PMID:16731587
- PIN3 (Auxin efflux carrier family protein): acts upstream of or within, IMP PMID:16731587
- PIP5K3 (1-phosphatidylinositol-4-phosphate 5-kinase 3): acts upstream of or within, IMP PMID:27251533
- RAC3 (RAC-like 3): involved in, IMP PMID:30770391
- RHD6: acts upstream of or within, IMP PMID:12232412 | involved in, IEA
- RHL1: acts upstream of or within, IMP PMID:9649505
- ROP2 (RHO-related protein from plants 2): involved in, IMP PMID:30770391
- RSL1 (RHD SIX-LIKE 1): acts upstream of or within, IGI with RHD6 PMID:17556585 | involved in, IEA
- RSL2: acts upstream of or within, IMP PMID:20139979
- RSL4: acts upstream of or within, IMP PMID:20139979
- ZFP5 (zinc finger protein 5): involved in, IMP PMID:22762888

GO term: root hair initiation
The process in which a protrusion or bulge is formed at the site of plant root hair outgrowth.
Identifier: GO:0048766
Parent terms: is a cell morphogenesis; part of root hair cell differentiation
